Organism: Homo sapiens
Source: Harmonizome dataset COMPARTMENTS Text-mining Protein Localization Evidence Scores
Set type: cellular component
Association: protein-cellular component associations from automated text-mining of biomedical literature
Measurement: association by text-mining

Genes (134):
- EVI2A (ecotropic viral integration site 2A)
- ZNF521 (zinc finger protein 521)
- MEIS1 (Meis homeobox 1)
- EVI2B (ecotropic viral integration site 2B)
- ZNF423 (zinc finger protein 423)
- CYP4X1 (cytochrome P450 family 4 subfamily X member 1)
- PRPF39 (pre-mRNA processing factor 39)
- PSIP1 (PC4 and SRSF1 interacting protein 1)
- MYB (MYB proto-oncogene, transcription factor)
- CRLF1 (cytokine receptor like factor 1)
- GP5 (glycoprotein V platelet)
- IRAG2 (inositol 1,4,5-triphosphate receptor associated 2)
- TP53 (tumor protein p53)
- EVI5 (ecotropic viral integration site 5)
- ELF1 (E74 like ETS transcription factor 1)
- TERT (telomerase reverse transcriptase)
- EFCAB6 (EF-hand calcium binding domain 6)
- THAP12 (THAP domain containing 12)
- MNX1 (motor neuron and pancreas homeobox 1)
- PTP4A3 (protein tyrosine phosphatase 4A3)
- KLF4 (KLF transcription factor 4)
- CDKN2A (cyclin dependent kinase inhibitor 2A)
- CCDC27 (coiled-coil domain containing 27)
- PBX3 (PBX homeobox 3)
- CD4 (CD4 molecule)
- DNAH3 (dynein axonemal heavy chain 3)
- FHIT (fragile histidine triad diadenosine triphosphatase)
- TRERF1 (transcriptional regulating factor 1)
- AHI1 (Abelson helper integration site 1)
- IL3 (interleukin 3)
- RBFOX2 (RNA binding fox-1 homolog 2)
- HOXA9 (homeobox A9)
- HOXD12 (homeobox D12)
- MEIS2 (Meis homeobox 2)
- MECOM (MDS1 and EVI1 complex locus)
- CASZ1 (castor zinc finger 1)
- MYC (MYC proto-oncogene, bHLH transcription factor)
- NCR2 (natural cytotoxicity triggering receptor 2)
- OMG (oligodendrocyte myelin glycoprotein)
- PRDM14 (PR/SET domain 14)
- HOXA11 (homeobox A11)
- HRAS (HRas proto-oncogene, GTPase)
- PBX1 (PBX homeobox 1)
- STK17B (serine/threonine kinase 17b)
- SMAD1 (SMAD family member 1)
- TNFAIP2 (TNF alpha induced protein 2)
- MARS1 (methionyl-tRNA synthetase 1)
- GFI1 (growth factor independent 1 transcriptional repressor)
- LYL1 (LYL1 basic helix-loop-helix family member)
- EBF1 (EBF transcription factor 1)
- KMT2B (lysine methyltransferase 2B)
- TDP2 (tyrosyl-DNA phosphodiesterase 2)
- HMGA1 (high mobility group AT-hook 1)
- HOXB13 (homeobox B13)
- BCAR3 (BCAR3 adaptor protein, NSP family member)
- IRAG1 (inositol 1,4,5-triphosphate receptor associated 1)
- NF1 (neurofibromin 1)
- PTPRG (protein tyrosine phosphatase receptor type G)
- PID1 (phosphotyrosine interaction domain containing 1)
- GP6 (glycoprotein VI platelet)
- VPS53 (VPS53 subunit of GARP complex)
- EMX2 (empty spiracles homeobox 2)
- GIN1 (gypsy retrotransposon integrase 1)
- SPEN (spen family transcriptional repressor)
- TAL1 (TAL bHLH transcription factor 1, erythroid differentiation factor)
- ZIC1 (Zic family zinc finger 1)
- PRMT6 (protein arginine methyltransferase 6)
- TLX1 (T cell leukemia homeobox 1)
- IRAK2 (interleukin 1 receptor associated kinase 2)
- NRAS (NRAS proto-oncogene, GTPase)
- HCLS1 (hematopoietic cell-specific Lyn substrate 1)
- CD38 (CD38 molecule)
- UBR1 (ubiquitin protein ligase E3 component n-recognin 1)
- RERE (arginine-glutamic acid dipeptide repeats)
- FBLIM1 (filamin binding LIM protein 1)
- IL16 (interleukin 16)
- TET1 (tet methylcytosine dioxygenase 1)
- JDP2 (Jun dimerization protein 2)
- MED28 (mediator complex subunit 28)
- DDB1 (damage specific DNA binding protein 1)
- NTRK2 (neurotrophic receptor tyrosine kinase 2)
- SOX2 (SRY-box transcription factor 2)
- PDZK1IP1 (PDZK1 interacting protein 1)
- AKR1B1 (aldo-keto reductase family 1 member B)
- FLNC (filamin C)
- MAL (mal, T cell differentiation protein (MAL blood group))
- ABL1 (ABL proto-oncogene 1, non-receptor tyrosine kinase)
- CCR5 (C-C motif chemokine receptor 5)
- RAD23A (RAD23 nucleotide excision repair protein A)
- UNG (uracil DNA glycosylase)
- E2F5 (E2F transcription factor 5)
- HOXA10 (homeobox A10)
- STIL (STIL centriolar assembly protein)
- FANCB (FA complementation group B)
- NFKB2 (nuclear factor kappa B subunit 2)
- CCNG1 (cyclin G1)
- MAPRE2 (microtubule associated protein RP/EB family member 2)
- DYNC1I2 (dynein cytoplasmic 1 intermediate chain 2)
- KRAS (KRas proto-oncogene, GTPase)
- RB1 (RB transcriptional corepressor 1)
- TNPO3 (transportin 3)
- DHRS9 (dehydrogenase/reductase 9)
- HTN3 (histatin 3)
- AHNAK (AHNAK nucleoprotein)
- ITPR2 (inositol 1,4,5-trisphosphate receptor type 2)
- GRB7 (growth factor receptor bound protein 7)
- CD33 (CD33 molecule)
- CD19 (CD19 molecule)
- STIP1 (stress induced phosphoprotein 1)
- CD7 (CD7 molecule)
- BRD2 (bromodomain containing 2)
- GTF3A (general transcription factor IIIA)
- FLI1 (Fli-1 proto-oncogene, ETS transcription factor)
- TAT (tyrosine aminotransferase)
- IL31RA (interleukin 31 receptor A)
- DLX5 (distal-less homeobox 5)
- MN1 (MN1 proto-oncogene, transcriptional regulator)
- LMO2 (LIM domain only 2)
- METTL13 (methyltransferase 13, eEF1A N-terminus and K55)
- ACOT1 (acyl-CoA thioesterase 1)
- ELF3 (E74 like ETS transcription factor 3)
- PTPN13 (protein tyrosine phosphatase non-receptor type 13)
- CCNE1 (cyclin E1)
- ERVW-1 (endogenous retrovirus group W member 1, envelope)
- IL2RG (interleukin 2 receptor subunit gamma)
- FGF19 (fibroblast growth factor 19)
- ANGPTL4 (angiopoietin like 4)
- HOXD9 (homeobox D9)
- DKC1 (dyskerin pseudouridine synthase 1)
- NUP62 (nucleoporin 62)
- SIN3A (SIN3 transcription regulator family member A)
- FGR (FGR proto-oncogene, Src family tyrosine kinase)
- RRM2 (ribonucleotide reductase regulatory subunit M2)
- COL6A1 (collagen type VI alpha 1 chain)

Gene set: viral integration complex
A nucleoprotein complex containing viral genetic material and associated viral and host proteins, which is capable of inserting a viral genome into a host genome. (Gene Ontology, GO_0019035)
